# PMC10359315-41598 2023 37732 MOESM1 ESM.pdf-1-MKNK2 MKNK2

Organism: Homo sapiens
Source: Enrichr library Rummagene kinases
Set type: gene sets mined from supplementary tables of open-access papers
Resource: https://rummagene.com/

Genes (37):
SLC6A9, CBX4, GSTO2, CREB5, SEMA3D, SLC38A1, BBC3, PSPH, IRF1, LARP6, GCLC, TRIM16, FBXO10, SNTB1, ETV5, IFIT1B, SCN9A, TMEM154, KLF11, LRRC49, IFIT1, HK2, TRIM16L, AVPI1, PITX1,
ATP6V0D2, RCAN1, GPT2, BLTP3A, MTHFD2, OSGIN1, ASNS, AFAP1L2, PLAU, SLC3A2, SYNE1, ICAM1

Study: PMC10359315
